# Argonaute endoribonucleases (AGO)

Organism: Drosophila melanogaster
Source: FlyBase gene groups

Members (5):
AGO3, aub, AGO1, piwi, AGO2

Identifier: FBgg0001778
Parent terms: subgroup of Rna endonucleases (ERNASE)
